SLC12A6 (Homo sapiens): relations recorded in curated interaction databases

SLC12A6 interacts with APOA1 (IntAct) [PMID 33845483]; C3orf52 (BioGRID) [PMID 33961781]; CAV1 (BioGRID) [PMID 34079125]; CD79B (IntAct/BioGRID) [PMID 28514442, 33961781]; CFTR (IntAct) [PMID 36012204]; CKB (IntAct) [PMID 18566107]; CLGN (BioGRID) [PMID 33961781]; CLRN2 (BioGRID) [PMID 33961781]; DPM2 (BioGRID) [PMID 33961781]; DYSF (IntAct/BioGRID) [PMID 23414517]; ENTREP1 (IntAct/BioGRID) [PMID 26186194, 28514442, 33961781]; FHIP1B (IntAct) [PMID 34882091]; GPR21 (IntAct/BioGRID) [PMID 28514442, 33961781]; H1-2 (IntAct/BioGRID) [PMID 30021884]; HNRNPL (BioGRID) [PMID 28611215]; KCNJ2 (IntAct) [PMID 32541000]; KCNMB3 (BioGRID) [PMID 33961781]; KRAS (BioGRID) [PMID 34079125]; LAMTOR1 (BioGRID) [PMID 34079125]; LGALS1 (BioGRID) [PMID 33961781]; LGALS3 (IntAct/BioGRID) [PMID 26186194, 28514442, 33961781]; LGALS8 (IntAct/BioGRID) [PMID 26186194, 28514442, 33961781]; LGALS9 (IntAct/BioGRID) [PMID 26186194, 28514442, 31995728, 33961781]; LGALS9B (BioGRID) [PMID 33961781]; LGALS9C (IntAct/BioGRID) [PMID 26186194, 28514442, 33961781].
SLC12A6 interacts with LYN (BioGRID) [PMID 34079125]; MARCHF4 (BioGRID) [PMID 33961781]; MS4A15 (BioGRID) [PMID 33961781]; NKAIN1 (BioGRID) [PMID 33961781]; NMUR2 (IntAct/BioGRID) [PMID 28514442, 33961781]; NRN1 (IntAct/BioGRID) [PMID 28514442, 33961781]; OR10H1 (BioGRID) [PMID 33961781]; OR10H2 (BioGRID) [PMID 33961781]; OR10S1 (BioGRID) [PMID 33961781]; OR2A2 (BioGRID) [PMID 33961781]; OR2G6 (BioGRID) [PMID 33961781]; OXSR1 (HPRD) [PMID 12386165]; PCDHGC4 (BioGRID) [PMID 33961781]; PDE2A (BioGRID) [PMID 33087821]; PIGH (BioGRID) [PMID 33961781]; PTCHD3 (BioGRID) [PMID 33961781]; PTGIR (IntAct/BioGRID) [PMID 28514442, 33961781]; RAB2A (BioGRID) [PMID 34079125]; RAB3B (BioGRID) [PMID 34079125]; RAB4A (BioGRID) [PMID 34079125]; RAB5A (BioGRID) [PMID 34079125]; RAB5C (BioGRID) [PMID 34079125]; RAB6B (BioGRID) [PMID 33961781]; RAB7A (BioGRID) [PMID 34432599]; RGS9BP (BioGRID) [PMID 33961781].
SLC12A6 interacts with RHOB (BioGRID) [PMID 34079125]; RHOG (BioGRID) [PMID 31871319]; RHOH (BioGRID) [PMID 31871319]; RHOU (BioGRID) [PMID 31871319]; RIGI (BioGRID) [PMID 32513696]; RPL30 (IntAct/BioGRID) [PMID 30021884]; RXFP1 (BioGRID) [PMID 33961781]; SLC12A4 (BioGRID) [PMID 33961781]; SLC17A2 (IntAct/BioGRID) [PMID 28514442, 33961781]; SLC41A3 (BioGRID) [PMID 33961781]; SLC4A8 (IntAct/BioGRID) [PMID 28514442, 33961781]; STK39 (IntAct/HPRD) [PMID 12386165, 24655550]; STX4 (BioGRID) [PMID 34079125]; STX6 (BioGRID) [PMID 34079125]; STX7 (BioGRID) [PMID 34079125]; TGOLN2 (IntAct/BioGRID) [PMID 29568061]; TMC4 (BioGRID) [PMID 33961781]; TMEM169 (BioGRID) [PMID 33961781]; TMEM17 (IntAct/BioGRID) [PMID 26638075]; TMEM9 (BioGRID) [PMID 33961781]; TTYH1 (BioGRID) [PMID 33961781]; VAV2 (BioGRID) [PMID 23724134]; YTHDC1 (BioGRID) [PMID 34048709]; ZDHHC12 (BioGRID) [PMID 33961781]; ZNRF4 (IntAct/BioGRID) [PMID 28514442, 33961781].